immunodeficiency 108
Danio rerio, Alliance of Genome Resources disease annotations

A primary immunodeficiency disease that is characterized mainly by autoinflammation, often manifest as onset of recurrent episodes of abdominal pain associated with fever and elevated inflammatory markers around adolescence and that has material basis in homozygous mutation in the CEBPE gene on chromosome 14q11.

Identifier: DOID:0061077
Synonyms: IMD108; immunodeficiency-108 with autoinflammation; Pelger-Huet-like anomaly and episodic fever with abdominal pain
Parent terms: is a autosomal recessive disease; is a primary immunodeficiency disease; is a Fever; is a Abdominal Pain; is a leukocyte disease
Evidence codes: IEA electronic annotation

Associated genes (1):
- cebp1 (CCAAT/enhancer binding protein (C/EBP) 1): implicated via orthology, IEA based on CEBPE (Hsa)
